Relations of Homo sapiens SPINK7 in curated interaction databases, through Pathway Commons

SPINK7 interacts with ARMC8 (IntAct/BioGRID) [PMID 28514442, 33961781]; BIRC2 (IntAct/BioGRID) [PMID 28514442, 33961781]; EPB42 (BIND/IntAct/BioGRID/HPRD) [PMID 12646258, 12970870]; FTL (BioGRID) [PMID 12646258]; GID8 (IntAct/BioGRID) [PMID 28514442]; HBA1 (BioGRID) [PMID 12646258]; HBA2 (BioGRID) [PMID 12646258]; HSPA9 (BioGRID) [PMID 33961781]; IDE (IntAct/BioGRID) [PMID 28514442, 33961781]; LYPD1 (IntAct/BioGRID) [PMID 28514442, 33961781]; MAEA (BioGRID) [PMID 33961781]; MRPS12 (BIND/IntAct/BioGRID/HPRD) [PMID 12646258, 12970870]; MT1G (BIND/IntAct/BioGRID/HPRD) [PMID 12646258, 12970870]; MT1H (BIND/IntAct/BioGRID/HPRD) [PMID 12646258, 12970870]; MT2A (BIND/IntAct/BioGRID/HPRD) [PMID 12646258, 12970870]; RABL6 (BIND/IntAct/BioGRID/HPRD) [PMID 12646258, 12970870]; SMPX (IntAct/BioGRID) [PMID 28514442, 33961781]; UBB (IntAct/BioGRID) [PMID 28514442, 33961781]; ZER1 (IntAct/BioGRID) [PMID 28514442, 33961781].